# SSA2

Organism: Saccharomyces cerevisiae
Source: Enrichr library PPI Hub Proteins
Set type: proteins that physically interact with the named protein or belong to its complex
Resource: http://amp.pharm.mssm.edu/X2K

Genes (2162):
AAC3 AAP1 AAR2 AAT1 AAT2 ABD1 ABF1 ABF2 ABP1 ABP140 ABZ1 ABZ2 ACC1 ACE2 ACF2 ACK1 ACO1 ACO2 ACS2 ADE1 ADE13 ADE17 ADE2 ADE3 ADE4
ADE6 ADH3 ADH6 ADR1 ADY3 AEP2 AEP3 AFT1 AFT2 AGP1 AHA1 AHC2 AHP1 AHT1 AIF1 AIM10 AIM17 AIM21 AIM23 AIM24 AIM3 AIM34 AIM4 AIM45 AIM46
AIM7 AIP1 AIR2 AKL1 AKR1 AKR2 ALA1 ALD2 ALD4 ALD5 ALD6 ALE1 ALF1 ALG11 ALG12 ALG13 ALG14 ALG5 ALG9 ALK1 ALT1 ALY1 ALY2 AMA1 AME1
AOS1 APA1 APC1 APC11 APC4 APC5 APD1 APE2 APE3 APL1 APL2 APL3 APL4 APL5 APM2 APM3 APM4 APQ12 APS1 APS3 ARB1 ARC40 ARD1 ARE2 ARF1
ARF2 ARG1 ARG4 ARL1 ARL3 ARN1 ARO1 ARO2 ARO3 ARO4 ARO7 ARO8 ARO9 ARP1 ARP3 ARP4 ARP5 ARP6 ARP7 ARP8 ARP9 ART5 ARX1 ASC1 ASF1
ASF2 ASG1 ASI2 ASK1 ASK10 ASN1 ASN2 ASP1 ASR1 ATG1 ATG11 ATG12 ATG17 ATG18 ATG20 ATG26 ATG29 ATG3 ATG33 ATG4 ATG8 ATG9 ATP15 ATP2 ATP20
ATP3 ATP5 ATP8 ATS1 AVL9 AVO1 AVT4 AXL2 AYR1 AYT1 BAS1 BAT1 BAT2 BBC1 BBP1 BCD1 BCH1 BCH2 BCK1 BCY1 BDF1 BDH2 BDP1 BEM1 BEM2
BEM3 BEM4 BET3 BFA1 BFR1 BIK1 BIM1 BIO2 BIR1 BLM10 BMH2 BMS1 BNA3 BNA4 BNI1 BNI4 BNS1 BOI1 BOI2 BOL2 BOS1 BPH1 BRE1 BRE5 BRF1
BRL1 BRO1 BRR2 BRX1 BSC6 BSP1 BST1 BTS1 BUB1 BUB3 BUD14 BUD17 BUD2 BUD20 BUD21 BUD22 BUD27 BUD3 BUD32 BUD6 BUD7 BUD9 BUL1 BUL2 BUR2
BUR6 BZZ1 CAB1 CAB2 CAB3 CAB4 CAD1 CAF120 CAF20 CAF4 CAF40 CAJ1 CAP2 CAR1 CAT2 CAT8 CBC2 CBF1 CBF2 CBF5 CBK1 CBP3 CBR1 CCA1 CCC2
CCH1 CCL1 CCP1 CCR4 CCT2 CCT4 CCT6 CCT7 CCT8 CDC1 CDC11 CDC12 CDC123 CDC14 CDC15 CDC16 CDC19 CDC20 CDC23 CDC24 CDC27 CDC28 CDC33 CDC34 CDC36
CDC39 CDC4 CDC43 CDC45 CDC48 CDC55 CDC60 CDC73 CDC9 CEG1 CEP3 CET1 CEX1 CFT1 CFT2 CHC1 CHD1 CHK1 CHL1 CHS2 CHS3 CHS5 CHS6 CHZ1 CIAO1
CIK1 CIN1 CIN8 CKA1 CKA2 CKB1 CKS1 CLA4 CLB4 CLB5 CLF1 CLN2 CLP1 CLU1 CMK1 CMP2 CNB1 CNM67 CNS1 COA3 COF1 COG3 COG5 COG6 COG7
COG8 COP1 COQ1 COQ6 COQ8 COQ9 COR1 COS5 COS9 COX12 COX13 COX15 COX5B COX6 COX9 CPA2 CPR1 CPR3 CPR4 CPR6 CPR7 CRD1 CRH1 CRM1 CRN1
CRR1 CSE1 CSE2 CSL4 CSM2 CSM3 CSN9 CST6 CTA1 CTF13 CTF18 CTF19 CTF3 CTF4 CTF8 CTI6 CTK2 CTK3 CTP1 CTR1 CTR86 CTR9 CTS1 CUL3 CUS1
CWC2 CWC21 CWC22 CWC23 CWC24 CWC27 CWH41 CWP1 CWP2 CYC3 CYC8 CYR1 CYS3 CYS4 CYT1 DAD1 DAK1 DAL5 DAL81 DAM1 DAT1 DBF2 DBF20 DBP10 DBP2
DBP6 DBP7 DBP8 DBP9 DCP1 DCP2 DDI2 DDP1 DDR2 DDR48 DED1 DEF1 DEG1 DET1 DFM1 DGR2 DHH1 DHR2 DIA2 DIA3 DIA4 DIC1 DID4 DIG1 DIP5
DIS3 DIT1 DJP1 DLD1 DLD3 DLS1 DMA2 DMC1 DNA2 DNF1 DNF3 DNM1 DOA1 DOA4 DOP1 DOS2 DOT1 DOT5 DOT6 DPB11 DPB2 DPB3 DPB4 DPH1 DPH2
DPH5 DPL1 DPM1 DRE2 DRN1 DRS1 DSF1 DSF2 DSN1 DTD1 DUG3 DUO1 DYN3 DYS1 EAF1 EAF3 EAF5 EAF6 EAF7 EAP1 ECM1 ECM10 ECM14 ECM16 ECM18
ECM2 ECM21 ECM25 ECM29 ECM5 ECT1 EDC3 EDE1 EFB1 EFG1 EFM1 EFM5 EFT1 EGD2 EHD3 ELA1 ELC1 ELF1 ELM1 ELO3 ELP2 ELP3 EMC5 EMI2 EMP24
ENA5 ENO1 ENP1 ENT1 ENT2 ENT5 EPL1 EPT1 ERB1 ERD2 ERG1 ERG10 ERG13 ERG20 ERG25 ERG26 ERG27 ERG3 ERG6 ERO1 ERP1 ERP2 ERP4 ERR3 ERV29
ESA1 ESC1 ESC2 ESC8 ESF1 ESF2 ESS1 ETR1 EXG1 EXO1 EXO84 FAA4 FAB1 FAD1 FAP1 FAR1 FAR11 FAR7 FAR8 FAS2 FAT1 FBA1 FBP26 FCY1 FCY2
FDC1 FES1 FHL1 FIG2 FIG4 FIP1 FKH2 FKS1 FLC3 FLO9 FMP23 FMP33 FMP40 FMP41 FMS1 FMT1 FOB1 FOL1 FOL2 FOL3 FOX2 FPR1 FPR2 FPR3 FPR4
FRA1 FRE7 FRQ1 FRS1 FTH1 FUN12 FUN19 FUN30 FUR1 FUS2 FUS3 FYV10 FYV6 GAA1 GAB1 GAL1 GAL11 GAL3 GAR1 GAS5 GBP2 GCD1 GCD10 GCD14 GCD2
GCN1 GCN2 GCN20 GCN5 GCR2 GCS1 GCV1 GCV2 GCY1 GDA1 GDB1 GDE1 GDH1 GDH2 GDS1 GEA1 GEM1 GEP3 GET1 GET2 GET3 GET4 GFA1 GGA1 GGA2
GIC1 GIN4 GIP3 GIR2 GIS1 GIS2 GIS3 GLC3 GLC7 GLE2 GLK1 GLN4 GLO1 GLO3 GLR1 GLT1 GND1 GON7 GPA2 GPB1 GPI11 GPI2 GPI8 GPM1 GPM3
GPP1 GPT2 GRE3 GRH1 GRX4 GRX5 GSF2 GSH1 GSH2 GSP2 GSY1 GSY2 GTO1 GTR1 GTT2 GUD1 GYP1 GYP5 GYP7 GZF3 HAA1 HAL9 HAM1 HAP1 HAP3
HAS1 HAT1 HAT2 HBS1 HBT1 HCA4 HCH1 HCM1 HCR1 HDA1 HDA2 HDA3 HEM1 HEM13 HEM2 HEM3 HEM4 HER1 HES1 HFA1 HFD1 HFI1 HFM1 HGH1 HHF1
HHT1 HIR2 HIR3 HIS1 HIS3 HIS4 HIS7 HMF1 HMG1 HMG2 HMO1 HNT1 HNT3 HO HOF1 HOG1 HOM2 HOM3 HOM6 HOP1 HOS2 HOS4 HPA2 HPC2 HPF1
HPR1 HRB1 HRD1 HRD3 HRK1 HSC82 HSH155 HSL1 HSL7 HSM3 HSP104 HSP150 HSP26 HSP42 HSP78 HSP82 HST3 HST4 HTA1 HTA2 HTB1 HTB2 HTL1 HTS1 HTZ1
HUA2 HUL5 HXK1 HXK2 HXT10 HXT4 HXT7 ICE2 ICL2 IDH2 IDP3 IDS2 IES1 IES2 IES3 IES5 IFA38 IFM1 IGO1 IKI3 ILS1 ILV1 ILV2 ILV3 ILV6
IMA2 IMD3 IMD4 IMH1 IML1 IML2 IML3 IMP4 INO2 INO80 INP2 INP51 IOC4 IPI1 IPP1 IQG1 IRA2 IRC20 IRC22 IRC24 IRC4 IRC5 IRC8 IRR1 IRS4
ISA1 ISM1 IST2 ISU2 ISW1 ISW2 ITC1 IWR1 IXR1 IZH4 JHD1 JHD2 JIP4 JIP5 JJJ1 JJJ2 JLP1 JNM1 JSN1 KAE1 KAP104 KAP114 KAP120 KAP122 KAP123
KAP95 KCC4 KCS1 KEL1 KEL3 KEX2 KGD1 KGD2 KGD4 KIC1 KIN2 KIN82 KIP3 KOG1 KRE33 KRE5 KRE6 KRR1 KTI11 KTI12 KTR1 LAA1 LAC1 LAG1 LAP2
LAP3 LAS1 LAT1 LCB1 LCB2 LDB19 LDO16 LEO1 LEU1 LGE1 LIA1 LIP2 LOA1 LPD1 LSB3 LSB6 LSC1 LSM1 LSM12 LSM3 LSM4 LSM6 LSM7 LSM8 LSP1
LYS12 LYS14 LYS2 LYS20 LYS21 LYS4 LYS5 LYS9 MAD1 MAF1 MAG1 MAG2 MAK21 MAK3 MAK5 MAL12 MAL32 MAM3 MAM33 MAP1 MAS1 MAS2 MATALPHA2 MBA1 MBB1
MCD1 MCK1 MCM1 MCM10 MCM2 MCM21 MCM3 MCM4 MCM5 MCM6 MCM7 MCR1 MCT1 MDH1 MDJ1 MDM10 MDM20 MDM35 MDM38 MDR1 MDS3 MDV1 MEC1 MEC3 MED1
MED4 MED7 MED8 MEF1 MEF2 MEI5 MES1 MET12 MET13 MET16 MET17 MET18 MET2 MET3 MET31 MET4 MET5 MET6 MET7 MFB1 MFT1 MGA2 MGR1 MHP1 MHR1
MIA40 MIC19 MIC60 MIG1 MIP6 MIR1 MIS1 MKS1 MKT1 MLC1 MLH1 MLH2 MLP1 MLP2 MMR1 MMS1 MMS21 MMS22 MNN1 MNN10 MNN11 MNN2 MNT2 MNT4 MOB1
MON2 MOT1 MOT2 MPA43 MPC1 MPC3 MPE1 MPH1 MPS1 MPT5 MRC1 MRD1 MRE11 MRF1 MRH4 MRM2 MRP1 MRP4 MRP7 MRPL10 MRPL16 MRPL19 MRPL22 MRPL23 MRPL24
MRPL27 MRPL3 MRPL32 MRPL35 MRPL40 MRPL50 MRPL6 MRPL8 MRPL9 MRPS12 MRPS16 MRPS28 MRPS35 MRPS5 MRS1 MRS4 MRS6 MRT4 MSA2 MSB1 MSB3 MSB4 MSC3 MSC7 MSD1
MSE1 MSH1 MSH2 MSH3 MSH6 MSI1 MSL5 MSN1 MSN2 MSN5 MSP1 MSS116 MSS4 MSS51 MSW1 MSY1 MTC1 MTC2 MTC4 MTF2 MTO1 MTR10 MTR3 MTR4 MTW1
MUB1 MUM2 MUM3 MVB12 MVD1 MVP1 MYO1 MYO2 MYO5 NAB2 NAB3 NAB6 NAM7 NAM9 NAN1 NAP1 NAR1 NAS6 NAT1 NAT3 NAT5 NBP35 NCE102 NCL1 NCP1
NDC80 NDE1 NDI1 NDT80 NEJ1 NEO1 NEW1 NFS1 NGG1 NGL2 NGR1 NHP10 NHP2 NHP6A NHP6B NIC96 NIF3 NIP1 NIP7 NIS1 NMA1 NMA111 NMD4 NMD5 NMT1
NOB1 NOC2 NOC3 NOC4 NOG1 NOG2 NOP13 NOP14 NOP2 NOP53 NOP58 NOP7 NOP8 NOT3 NOT5 NPA3 NPL6 NPR1 NPY1 NRD1 NRG2 NRP1 NSA2 NSE1 NSE3
NSE4 NSG1 NSG2 NSL1 NSP1 NTE1 NTG1 NTG2 NTH1 NTH2 NTO1 NUC1 NUD1 NUF2 NUG1 NUM1 NUP1 NUP116 NUP120 NUP133 NUP145 NUP159 NUP188 NUP192 NUP2
NUP49 NUP53 NUP57 NUP60 NUP84 NUT1 OAF1 OCA1 OCA4 OKP1 OLA1 OLE1 OM45 OMA1 OPI1 OPI10 OPI3 ORC1 ORC2 ORC4 ORC5 ORC6 ORM1 OSH2 OSH3
OSH6 OSH7 OSM1 OST1 OSW2 OTU1 OXA1 OXP1 OXR1 OYE2 PAA1 PAC10 PAC11 PAF1 PAH1 PAI3 PAM1 PAN1 PAN2 PAN3 PAN5 PAN6 PAP1 PAP2 PAT1
PAU16 PBP1 PBP2 PBP4 PBS2 PCD1 PCF11 PCI8 PCL2 PCL6 PCL8 PCL9 PCM1 PCT1 PDB1 PDC2 PDE2 PDH1 PDR12 PDR15 PDR17 PDR5 PDS1 PDS5 PDX1
PDX3 PEA2 PEP3 PEP5 PEP8 PER33 PES4 PET111 PET112 PET127 PET130 PET18 PET309 PEX10 PEX13 PEX18 PEX27 PEX28 PEX7 PFA3 PFK1 PFK2 PFK26 PGI1 PGK1
PGM1 PHB1 PHB2 PHO11 PHO23 PHO80 PHO85 PHO86 PHO90 PIC2 PIG2 PIH1 PIL1 PIM1 PIN4 PIR1 PKC1 PKH1 PKP1 PKR1 PLN1 PLP2 PMC1 PMD1 PMI40
PMP1 PMR1 PMS1 PMT1 PNP1 POB3 POG1 POL1 POL2 POL31 POL32 POL5 POM152 POM33 POP1 POP2 POP3 POR1 PPH3 PPM2 PPQ1 PPR1 PPT1 PPZ1 PRB1
PRC1 PRE6 PRE8 PRI2 PRK1 PRM8 PRO2 PRO3 PRP19 PRP21 PRP22 PRP28 PRP31 PRP38 PRP39 PRP40 PRP43 PRP45 PRP46 PRP5 PRP8 PRR1 PRS3 PRS5 PRT1
PSA1 PSE1 PSK1 PSP1 PSR1 PST2 PSY2 PSY4 PTA1 PTC2 PTC3 PTC4 PTC5 PTH2 PTI1 PTM1 PUF2 PUF4 PUF6 PUS7 PUS9 PUT2 PUT3 PWP1 PWP2
PXL1 PXR1 PYC1 PYC2 PYK2 QRI1 RAD1 RAD14 RAD16 RAD17 RAD18 RAD23 RAD24 RAD27 RAD3 RAD33 RAD34 RAD4 RAD5 RAD50 RAD51 RAD53 RAD55 RAD59 RAD6
RAD61 RAD9 RAI1 RAP1 RAS2 RAT1 RAV1 RAV2 RBA50 RBG1 RBG2 RBK1 RCK1 RCK2 RCL1 RCO1 RCR2 RDH54 RDI1 RDL1 RDL2 RDR1 REA1 REB1 REC102
RED1 REI1 RER2 RET1 RET2 REV3 REX2 REX3 REX4 RFA1 RFA2 RFA3 RFC1 RFC2 RFC5 RFM1 RFS1 RFX1 RGA1 RGA2 RGD1 RGM1 RGR1 RGS2 RHB1
RHO5 RIA1 RIB1 RIB7 RIC1 RIF1 RIF2 RIM11 RIM13 RIM20 RIM4 RIO1 RIX1 RIX7 RKI1 RKM3 RKM4 RKR1 RLF2 RLI1 RLM1 RMD8 RMD9 RMI1 RML2
RMP1 RNA14 RNA15 RNH203 RNR1 RNR2 RNR4 ROD1 ROG3 ROM1 ROM2 ROT1 ROT2 ROX1 RPA12 RPA14 RPA2 RPB2 RPB8 RPB9 RPC19 RPC31 RPC34 RPC37 RPC40
RPC53 RPC82 RPD3 RPF1 RPF2 RPG1 RPH1 RPL14B RPL15B RPL17B RPL1A RPL21B RPL23A RPL27B RPL28 RPL2A RPL30 RPL42A RPL43A RPL8A RPL8B RPL9B RPM2 RPN1 RPN10
RPN11 RPN12 RPN13 RPN2 RPN3 RPN4 RPN5 RPN6 RPN7 RPN8 RPN9 RPO21 RPO31 RPO41 RPP1 RPP2A RPS0A RPS13 RPS18A RPS19A RPS22B RPS25A RPS27A RPS29B RPS3
RPS30A RPT1 RPT2 RPT5 RPT6 RRD1 RRG8 RRI2 RRN7 RRP1 RRP12 RRP4 RRP40 RRP42 RRP43 RRP45 RRP46 RRP5 RRP6 RRP8 RRP9 RSA3 RSC2 RSC3 RSC4
RSC58 RSC6 RSC9 RSE1 RSF2 RSM24 RSR1 RTF1 RTG1 RTG2 RTG3 RTN1 RTR1 RTR2 RTS1 RTS3 RTT102 RTT103 RTT106 RTT109 RUD3 RUP1 RVB1 RVB2 RVS161
RVS167 RXT2 RXT3 SAC1 SAM1 SAM2 SAM35 SAM37 SAM50 SAP155 SAP185 SAP30 SAS2 SAS3 SAT4 SAW1 SAY1 SBA1 SBP1 SCC4 SCH9 SCJ1 SCO1 SCP1 SCP160
SCS2 SCS3 SCS7 SCW10 SDA1 SDO1 SDS22 SDS23 SEC1 SEC10 SEC13 SEC14 SEC15 SEC16 SEC18 SEC2 SEC20 SEC23 SEC24 SEC27 SEC28 SEC3 SEC31 SEC5 SEC53
SEC6 SEC63 SEC7 SED5 SEM1 SEN1 SER1 SER2 SER3 SET1 SET2 SET5 SET6 SFA1 SFB2 SFB3 SFH1 SFH5 SFI1 SFL1 SFR1 SGF11 SGF29 SGF73 SGS1
SGT1 SGT2 SGV1 SHC1 SHE4 SHE9 SHM1 SHM2 SHP1 SHS1 SIAHBP1 SIC1 SIF2 SIM1 SIN3 SIN4 SIP5 SIR1 SIR2 SIR3 SIS1 SIT4 SIW14 SIZ1 SKG3
SKI2 SKI3 SKI6 SKI7 SKM1 SKN7 SKS1 SKT5 SKY1 SLA1 SLA2 SLC1 SLD2 SLF1 SLG1 SLH1 SLK19 SLN1 SLU7 SLX8 SLX9 SLY1 SLY41 SMC1 SMC2
SMC3 SMC6 SMD1 SMD3 SMI1 SMK1 SML1 SMM1 SMP3 SMY2 SNC2 SND3 SNF11 SNF2 SNF4 SNF5 SNF6 SNF7 SNF8 SNP1 SNT1 SNT2 SNU114 SNU56 SNU66
SNU71 SNX41 SOD1 SOF1 SOG2 SOH1 SOK1 SOL1 SOL4 SPA2 SPB4 SPC110 SPC19 SPC34 SPC97 SPC98 SPF1 SPG4 SPH1 SPO1 SPO12 SPO14 SPO22 SPO7 SPP1
SPP2 SPP381 SPP382 SPS1 SPT15 SPT16 SPT21 SPT23 SPT4 SPT5 SPT6 SPT7 SPT8 SQS1 SQT1 SRB2 SRB4 SRB5 SRB6 SRB8 SRC1 SRL1 SRL2 SRN2 SRO9
SRP101 SRP14 SRP21 SRP40 SRP54 SRP68 SRS2 SSA1 SSA3 SSA4 SSB1 SSB2 SSC1 SSE1 SSE2 SSF1 SSK2 SSK22 SSM4 SSN2 SSN8 SSP120 SSP2 SSQ1 SST2
SSY5 STB1 STB3 STB6 STE11 STE12 STE13 STE2 STE20 STE24 STE4 STE5 STE50 STH1 STI1 STO1 STP1 STR2 STR3 STS1 STU1 SUA7 SUB1 SUB2 SUI1
SUI3 SUL1 SUM1 SUP35 SUP45 SUV3 SVF1 SVL3 SVS1 SWA2 SWC3 SWC4 SWC5 SWC7 SWD1 SWD2 SWD3 SWF1 SWH1 SWI1 SWI3 SWI5 SWI6 SWM2 SWP1
SWR1 SWT1 SXM1 SYC1 SYF1 SYF2 SYP1 SYS1 SYT1 TAE1 TAF1 TAF12 TAF13 TAF14 TAF3 TAF4 TAF5 TAF8 TAF9 TAH1 TAL1 TAN1 TAO3 TAP42 TAT1
TAT2 TAZ1 TBF1 TBS1 TCB1 TDH1 TDH2 TDH3 TDP1 TEC1 TED1 TEF1 TEF4 TEL1 TFA1 TFA2 TFB3 TFC3 TFC6 TFC7 TGL1 TGL5 THI11 THI6 THI80
THO2 THP1 THP2 THR1 THR4 THS1 TIF1 TIF35 TIF4631 TIF4632 TIF5 TIF6 TIM44 TIM50 TIP1 TIP20 TIR4 TLG2 TMA108 TMA17 TMA19 TMA22 TMA46 TMA64 TMS1
TOD6 TOF1 TOF2 TOK1 TOM1 TOM70 TOM71 TOP1 TOP2 TOP3 TOR1 TOS1 TOS3 TOS4 TPA1 TPD3 TPI1 TPK1 TPK2 TPS1 TPS2 TPS3 TRA1 TRF5 TRK1
TRM11 TRM13 TRM2 TRM8 TRP2 TRP3 TRP4 TRP5 TRR1 TRR2 TRS120 TRS130 TRS20 TRS31 TRS33 TRS65 TRS85 TRX2 TRZ1 TSA2 TSC10 TSC11 TSC13 TSL1 TTI1
TTI2 TUB1 TUB2 TUB3 TUB4 TUF1 TUM1 TUP1 TUS1 TVP18 TVP23 TVP38 TYR1 TYS1 TYW1 UBA1 UBA2 UBA3 UBA4 UBC11 UBC12 UBC13 UBC4 UBP1 UBP10
UBP12 UBP13 UBP15 UBP16 UBP2 UBP5 UBP6 UBP9 UBR2 UBX3 UBX5 UFD1 UFD2 UFD4 UGA1 ULA1 ULP2 ULS1 UME1 UME6 UPF3 UPS2 URA1 URA2 URA3
URA7 URB1 URB2 URC2 URN1 USO1 UTP10 UTP13 UTP14 UTP15 UTP18 UTP20 UTP22 UTP23 UTP4 UTP8 UTR1 VAB2 VAC14 VAC8 VAM3 VAM6 VAM7 VAN1 VAR1
VAS1 VHS2 VID22 VID24 VID27 VID28 VID30 VIK1 VIP1 VMR1 VNX1 VOA1 VPH1 VPS1 VPS13 VPS16 VPS21 VPS27 VPS29 VPS3 VPS35 VPS36 VPS38 VPS4 VPS45
VPS52 VPS53 VPS54 VPS55 VPS60 VPS61 VPS62 VPS63 VPS71 VPS72 VPS74 VPS75 VPS8 VPS9 VTC1 VTC3 VTC4 VTH1 VTH2 WHI2 WHI3 WHI5 WRS1 WTM1 XBP1
XRN1 XRS2 YAK1 YAP1 YAP1802 YAP3 YAP5 YAR1 YAT1 YBP1 YBP2 YCF1 YCP4 YCS4 YDJ1 YEH1 YET1 YHB1 YHC1 YHI9 YHM2 YIG1 YIH1 YIP3 YJU2
YKE2 YKU70 YLF2 YLH47 YMC2 YME1 YME2 YML6 YND1 YNG1 YNG2 YNK1 YOP1 YOR1 YPK1 YPP1 YPT11 YPT32 YPT53 YPT6 YRB2 YRB30 YRM1 YSP2 YSP3
YSY6 YTA12 YTA6 YTA7 YTH1 YTM1 ZDS1 ZDS2 ZEO1 ZIP2 ZRC1 ZWF1
